Organism: Homo sapiens
Source: DisGeNET, all sources
Class: Neoplastic Process

Score below 0.1, mostly text-mined (6):
BRCA1, ERBB2, ESR1, TERT, HPSE, MIR195

Disease: Prognostic Stage I Breast Cancer AJCC v8
UMLS: C4528571
